# regulation of lysosome organization (GO:1905671)

Organism: Mus musculus
Source: miEAA, GO Annotations indirect mature

microRNAs (1):
mmu-miR-340-5p
